NCBP2
Homo sapiens, Harmonizome dataset NURSA Protein-Protein Interactions

nuclear cap binding protein subunit 2, 20kDa. The product of this gene is a component of the nuclear cap-binding protein complex (CBC), which binds to the monomethylated 5' cap of nascent pre-mRNA in the nucleoplasm. The encoded protein has an RNP domain commonly found in RNA binding proteins, and contains the cap-binding activity. The CBC promotes pre-mRNA splicing, 3'-end processing, RNA nuclear export, and nonsense-mediated mRNA decay. Multiple transcript variants encoding different isoforms have been found for this gene. [provided by RefSeq, Jul 2008] (NCBI Entrez Gene Database, 22916)

Link: http://www.ncbi.nlm.nih.gov/gene/22916
Set type: interacting protein
Association: protein-protein associations by co-occurrence of proteins in complexes recovered using IP-MS
Measurement: protein complex by immuno-precipitation followed by mass spectrometry

Genes (4):
NCBP1, ITPKB, ISX, FIZ1
